Organism: Mus musculus
Source: Gene Ontology annotations
Aspect: biological process
Evidence codes: ISO sequence orthology

Genes annotated directly (3):
- Cd209a (CD209a antigen): involved in, ISO
- Cd209c (CD209c antigen): involved in, ISO
- Cd209e (CD209e antigen): involved in, ISO

GO term: B cell adhesion
The attachment of a B cell to another cell via adhesion molecules.
Identifier: GO:0097323
Parent terms: is a leukocyte cell-cell adhesion
